Organism: Homo sapiens
Source: Enrichr library GeDiPNet 2023
Set type: genes associated with a disease
Resource: http://gedipnet.bicnirrh.res.in/

Genes (9):
ABCD4, CBS, LMBRD1, MMACHC, MMADHC, MTHFR, MTR, MTRR, PRDX1

Gene list: Homocystinuria
